GO0008202 steroid metabolic process
Mus musculus, miEAA, miRWalk GO mature

microRNAs (19):
mmu-miR-29c-3p, mmu-miR-124-3p, mmu-miR-29a-3p, mmu-miR-19b-3p, mmu-miR-24-3p, mmu-miR-29b-3p, mmu-miR-17-5p, mmu-miR-297a-5p, mmu-miR-9-5p, mmu-miR-30e-5p, mmu-miR-362-5p, mmu-miR-26a-5p, mmu-miR-340-5p, mmu-miR-15a-5p, mmu-miR-149-5p, mmu-miR-7b-5p, mmu-miR-758-3p, mmu-miR-223-3p, mmu-miR-301b-3p
